# STK24 (serine/threonine kinase 24)

Organism: Homo sapiens
Source: KEA3, PIPs library
Content: binding partners predicted by PIPs

Interacting proteins (12):
FYN, STK38L, PSEN1, PI4KB, STK38, PSMC2, EPRS1, PRKCI, H4C1, MAPK7, PSMD8, RPSA
